# Liddle syndrome

Organism: Homo sapiens
Source: Rat Genome Database disease ontology annotations
Evidence codes: EXP inferred from experiment; IAGP association of genotype and phenotype; ISO sequence orthology; ISS sequence or structural similarity

A renal tubular transport disease that is characterized by hypertension and hypokalemia caused by dysregulation of epithelial sodium channels causing over expression of the channel.

Genes annotated directly (4):
- REN (renin): EXP from CTD PMID:12185466
- SCNN1A (sodium channel epithelial 1 subunit alpha): EXP from CTD PMID:23348737
- SCNN1B (sodium channel epithelial 1 subunit beta): EXP from CTD PMID:18398334; IAGP from ClinVar PMID:12714866; IAGP from ClinVar PMID:15661075; 5 more
- SCNN1G (sodium channel epithelial 1 subunit gamma): IAGP PMID:7550319

Identifier: DOID:0050477
Synonyms: Liddle's syndrome; LIDLS; pseudoaldosteronism
Parent terms: is a syndrome; is a renal tubular transport disease
Child terms with annotated genes: Liddle Syndrome 1 (1); Liddle Syndrome 2 (1); Liddle Syndrome 3 (1)
